# nucleus-vacuole junction assembly

Organism: Aspergillus nidulans FGSC A4
Source: Gene Ontology annotations
Aspect: biological process
Evidence codes: IBA biological aspect of ancestor; IEA electronic annotation

The aggregation, arrangement and bonding together of a set of components to form a nucleus-vacuole junction (NVJ), membrane contact sites formed between the vacuole membrane and the outer nuclear membrane. In S. cerevisiae these contacts are mediated through direct physical interaction between Vac8p and Nvj1p. The NVJ plays roles in piecemeal microautophagy of the nucleus and in the cytoplasm-to-vacuole targeting pathway.

Genes annotated directly (1):
- vac8 (protein anchor VAC8): involved in, IBA; IEA

Identifier: GO:0071562
Synonyms: nucleus-vacuole junction formation; NV junction assembly; NV junction formation; NVJ assembly; NVJ formation
Parent terms: is a cellular component assembly; is a organelle localization by membrane tethering
